Disease: CHOPRA-AMIEL-GORDON SYNDROME
Species: Homo sapiens
Database: Rat Genome Database disease ontology annotations
Description: This disease is an autosomal dominant disorder characterized by developmental delay and/or impaired intellectual development, speech delay, facial dysmorphism, and variable other features.
Identifier: DOID:9002816
Synonyms: ANKRD17-RELATED CONDITION; CAGS
Parent terms: is a Neurodevelopmental Disorders; is a Multiple Abnormalities
Evidence codes: IAGP association of genotype and phenotype

Genes annotated directly (1):
- ANKRD17 (ankyrin repeat domain 17): IAGP from ClinVar; IAGP from OMIM; IAGP from ClinVar PMID:25741868; 1 more
